# Raf1

Organism: Mus musculus
Source: miEAA, TransmiR Transcription factors precursor

microRNAs (4):
- mmu-mir-290b
- mmu-mir-6236
- mmu-mir-292b
- mmu-mir-1843a
